microRNA set: regulation of translational fidelity
Species: Homo sapiens
Database: miEAA, miRPathDB GO Biological process mature

microRNAs (2):
- hsa-miR-331-3p
- hsa-miR-484
